Vascular endothelial cell, Eye
Homo sapiens, CellMarker 2.0

Cell Ontology: CL:0000115
Papers: Molecular taxonomy of human ocular outflow tissues defined by single-cell transcriptomics. Proceedings of the National Academy of Sciences of the United States of America 2020 (PMID 32439707)
Tissue: Eye
Condition: normal

Marker genes (6):
- DLL4 (delta like canonical Notch ligand 4): experiment (PMID 32439707)
- EFNB2 (ephrin B2): experiment (PMID 32439707)
- EPHB4 (EPH receptor B4): experiment (PMID 32439707)
- FLT1 (fms related receptor tyrosine kinase 1): experiment (PMID 32439707)
- KDR (kinase insert domain receptor): experiment (PMID 32439707)
- VWF (von Willebrand factor): experiment (PMID 32439707)
